Organism: Homo sapiens
Source: DisGeNET, all sources
Class: Neoplastic Process

Score 0.3 or more (46):
NPM1, RARA, NUMA1, PML, ZBTB16, STAT5B, IRF2BP2, PRKAR1A, F3, FLT3, KIT, ITGAM, CEBPA, AKT1, DNMT3A, THBD, WT1, IFNG, ITGB2, STAT3, TBL1XR1, AQP9, CD44, ITGAL, NRAS,
DAPK2, BCOR, CEBPE, IDH1, IDH2, IL17A, ITGAX, TET2, NABP1, BIRC5, DEFA3, GLI1, GLI2, RAP1GAP, SMO, SMC1A, FNDC3B, FIP1L1, ASXL1, MIR15A, MIR16-1

Score 0.1 to 0.3 (14):
- CCL7 (C-C motif chemokine ligand 7)
- ANXA2 (annexin A2)
- BCR (BCR activator of RhoGEF and GTPase)
- CD34 (CD34 molecule)
- CSF3 (colony stimulating factor 3)
- FANCB (FA complementation group B)
- MPO (myeloperoxidase)
- MYC (MYC proto-oncogene, bHLH transcription factor)
- SMPD1 (sphingomyelin phosphodiesterase 1)
- TNF (tumor necrosis factor)
- TP53 (tumor protein p53)
- RAB40B (RAB40B, member RAS oncogene family)
- PRAM1 (PML-RARA regulated adaptor molecule 1)
- BCRP3 (BCR pseudogene 3)

Score below 0.1, mostly text-mined (591):
RUNX1, CD38, SUMO1, BCL2, CD33, ELANE, MECOM, NCAM1, ABCB1, SP100, RUNX1T1, CDKN2A, CCR7, CTSG, IL1B, PIK3CA, PIK3CB, PIK3CD, PIK3CG, BCRP2, ANXA8, ANXA8L1, ABL1, ANPEP, CASP3,
RUNX2, CDKN1A, CEBPB, ERBB2, GABPA, CXCL8, KMT2A, NFE2L2, RARG, RNF4, THRA, VEGFA, NCOR1, NCOR2, SUB1, TRIB3, CDKN2B, CDKN2D, MAPK14, CSF1R, CSF2, CYP26A1, PTK2B, HIF1A, ICAM1,
IRF8, KRAS, LGALS3, PLG, MAPK3, PTEN, RARB, REG1A, RXRA, S100A8, SET, ABCC8, TRBV20OR9-2, TERT, VAV1, MRPL28, TBC1D9, NXT1, G0S2, AS3MT, AIDA, ABCC11, C20orf181, HOTAIRM1, H3P9,
ABL2, JAG1, ANXA1, APRT, FASLG, RERE, ATRX, BCL6, BLM, BRCA1, CD19, CDKN1B, CRABP1, SLC25A10, DAXX, EGFR, ERG, F9, FCGR1A, FLT1, FUT1, FUT4, GSTM1, GSTT1, HOXA1,
HPRT1, HTC2, IL3, IL4, IL7R, IL10, IRF1, JAK1, MATN1, MCL1, MFAP1, ABCC1, NUP98, ODC1, PIN1, PPARG, PTPA, MAP2K1, MAP2K7, PTGS2, PTPN11, RELA, S100A10, SUMO2, SOAT1,
ST13, SYT1, TGFB1, TGM2, THBS1, TOP2B, TP73, TSHR, UBA7, KDM6A, PCGF2, CXCR4, EOMES, MBD2, GPRC5A, UBE2L6, ATG5, HDAC9, SMYD5, IRF9, PRDX4, KDM1A, BRD4, PADI4, SGSM3,
CRLF3, IL23A, XAB2, GORASP1, WNK1, BAALC, SLCO6A1, PTF1A, NEAT1, GSTK1, MIRLET7C, MIR146A, MIR221, BCRP1, H3P38, TRAP, H3P13, NAT1, ABO, ACTB, ACTL6A, ADCY7, ADCY9, AGL, AGTR2,
ALB, ALK, ALOX5, ANXA3, ANXA5, APAF1, AIRE, FAS, AQP7, AR, ARSD, BAX, BIK, BMP2, BMP4, BMP6, BRAF, CAD, CAMP, CASP8, CASP10, CBR1, CCNA2, CCNB1, CCNE1,
CD2, CD6, CD14, CD47, CD68, CDK1, CDC25C, CDKN2C, CD52, CEACAM5, CGA, CGB3, CEACAM3, CEACAM7, KLF6, CREB1, CRYBA1, CUX1, CYP2B6, DAP, DAPK1, DIO3, DNMT1, ARID3A, ATN1,
DTNA, E2F1, EFNA4, EGF, EGR1, EIF4EBP1, EIF4G2, ELAVL1, EP300, EPHB2, EPS15, ERBB4, ETV6, EYA2, EZH2, F2, F2RL1, F10, F13A1, F13B, FEN1, FGF13, FGFR1, FH, FOXC1,
FOXO1, FOXO3, FLG, FOS, GATA2, KAT2A, GCY, GDNF, GFRA1, GHR, GLB1, GSK3B, GSTP1, GTF2H1, GTF2I, HCK, HDAC1, HFE, HGF, HHEX, HIC1, HK3, HLA-DRB1, HMGN1, HMGN2,
HNMT, HOXA9, HOXB2, HOXD3, HES1, HSP90AA1, HSP90AB1, HSPG2, HTR3A, ID1, ID2, IGFBP3, IL1A, IL6, IL15, IL18, KLRB1, KLRD1, LAMP1, STMN1, LBR, LGALS1, LMNA, LMNB1, LMO2,
LPA, SMAD4, MCM2, MDM4, MEIS1, RAB8A, MGMT, MLF1, MAP3K10, MLLT1, AFF1, MMP9, MPL, MPST, MRE11, MSH3, MT-CO1, MYB, NEDD8, NFIL3, NGFR, NME1, NOTCH1, PRKN, PAX5,
PBX1, PDGFRB, PECAM1, PFAS, PGR, PHB1, PLAT, PLSCR1, PMAIP1, POLD1, PRF1, SRGN, PRKCA, PRKCB, MAPK1, MAPK8, PROS2P, PSG2, PSG5, PSMC6, PTGDS, PTGS1, PTPN6, PTPRC, PVT1,
RAD21, RAF1, PLAAT4, RET, RNASE3, RNPEP, RPE65, S100A9, ATXN1, SCT, CCL5, SDHD, SFRP1, SHB, SLC1A2, SMARCA4, SUMO3, SOD1, SPI1, STAT1, STAT2, STAT5A, TACR1, TERC, TFRC,
TGFA, TGM1, TIMP1, TNFAIP2, TPMT, TWIST1, TXNRD1, TYMS, UBE2E2, UBE2I, UCN, UVRAG, VDR, VHL, VIM, WNT5A, XBP1, XPO1, XRCC1, ZFP36, MZF1, RNF112, ZMYM2, DEK, TFEB,
WT4, CDR3, NCOA3, TAM, ARID1A, FZD9, NR0B2, PPM1D, CNTNAP1, IKBKG, PIR, BLZF1, PIAS1, TP63, TNFSF10, DLK1, TNFRSF10D, TNFRSF10C, TNFRSF10A, IL18R1, CDKL1, CD84, IER3, SQSTM1, NAE1,
CCNA1, RNF8, PRC1, AURKB, XPR1, NOG, MSC, PDLIM7, PPIG, NHERF1, CHST3, BCAR1, NR1D1, RIN1, KLK4, ISG15, PCLAF, MVP, DMTF1, SRA1, ATP6AP2, CDK2AP2, ZMPSTE24, NDRG1, RACK1,
ATG7, UBD, AGPAT2, TRIM16, TXNIP, PDPN, KHDRBS1, CTCF, TNFSF13B, EBP, EHMT2, PRDX3, CKAP4, PIM2, ADAMTS13, RPP14, RASSF1, WIF1, CHEK2, PTGDR2, SP140, USP18, GABARAPL2, KLRK1, DKK1,
WDFY3, MYCBP2, PEG10, PHF8, SUZ12, PRAME, CDK20, NUP62, SH3BP4, PRDX5, ZNF451, WIPI2, SENP3, PHGDH, GNL3, ZBTB32, DISC1, PDCD4, HPGDS, EML4, IGHV1-12, LAMTOR2, RGCC, HIPK2, KLF15,
DERL2, RMDN1, DCTN4, LEF1, WT1-AS, SF3B6, GINS2, ASB2, KDM3B, BCL11A, MBD3, RHOF, SWT1, WIPI1, PIWIL2, MSTO1, RMDN3, QRSL1, KRABD4, SYBU, ENAH, CHPT1, PNPLA2, ARID1B, USP37,
BCORL1, GPSM3, MARCKSL1, MUL1, LIN28A, DHDDS, WLS, RNF34, ARHGAP24, USP48, TCHP, LMNB2, HAVCR2, LGALS12, CGB5, CGB8, PRRT2, OVCA2, DRAM2, RMDN2, CBLL2, GPR180, PTCRA, CENPV, NCR3,
CLEC4D, RAB7B, NUP43, NCR3LG1, ASPG, MIRLET7B, MIR107, MIR10A, MIR10B, MIR125B1, MIR142, MIR143, MIR15B, MIR181A2, MIR182, MIR192, MIR222, MIR223, MIR29B1, MIR29B2, MIR34A, MIR34B, MIR17HG, PSG8, ZFAS1,
XRCC6P5, MIR340, MIR342, MIR382, NCF1, PSG10P, SNORD112, MIR766, KLRC4-KLRK1, PCAT1, PGR-AS1, RN7SL263P, LOC110013312, H3P8, H3P30, H3P10

Disease: Acute Promyelocytic Leukemia
UMLS: C0023487
